Organism: Caenorhabditis elegans
Source: Gene Ontology annotations
Aspect: molecular function
Evidence codes: IBA biological aspect of ancestor; IEA electronic annotation; ISS sequence or structural similarity

Genes annotated directly (1):
- oatr-1 (putative ornithine aminotransferase, mitochondrial): enables, IEA; ISS; IBA

GO term: L-ornithine transaminase activity
Catalysis of the reaction: a 2-oxocarboxylate + L-ornithine = L-glutamate 5-semialdehyde + an L-alpha-amino acid.
Identifier: GO:0004587
Synonyms: ornithine aminotransferase activity; ornithine-oxo-acid aminotransferase activity
Parent terms: is a transaminase activity
